Organism: Caenorhabditis elegans
Source: WormEnrichr library GO Biological Process GeneRIF Predicted zscore
Set type: genes predicted for the term from their co-expression with genes already linked to it

Genes (200):
clp-4, gsa-1, lec-2, itx-1, Y54G2A.11, C26D10.6, swt-1, F28C1.3, ephx-1, pitp-1, sem-4, unc-36, pde-4, egl-19, Y43F8C.3, pes-4, F53A10.2, lim-9, nhr-1, Y54G2A.26, siah-1, gbb-1, acs-17, unc-64, F26F12.3,
abts-3, nhx-4, zfh-2, nfki-1, W06H8.6, T10B10.4, rskn-2, egl-8, unc-14, plc-1, unc-13, clh-1, dlk-1, unc-9, tps-1, C18B2.4, pqn-18, scpl-1, nlg-1, gpcp-1, lin-18, dyn-1, Y34B4A.4, gfrl-1, ccch-1,
nkb-3, K03A11.5, msi-1, sipa-1, mgl-2, unc-18, tub-2, rfip-1, rga-5, M02E1.1, unc-96, jph-1, unc-73, gpb-1, H10E21.5, maf-1, pat-12, lin-59, ist-1, mef-2, T13H5.1, nhr-45, gid-2, zyx-1, ifo-1,
dnbp-1, kin-36, unc-2, nep-11, R04E5.8, daf-5, T12A7.2, unc-53, frm-7, vhp-1, C29H12.6, ipp-5, tom-1, svh-2, T19D12.2, camt-1, cnnm-3, crim-1, cpna-1, T28D6.4, F32B5.6, gei-1, ifbp-1, unc-10, dkf-2,
rbf-1, unc-49, F49E2.2, acy-4, olrn-1, let-23, mpz-1, F46G10.2, exc-7, dyc-1, mfsc-1, nssp-70, sma-9, M117.1, bcl-11, unc-41, aex-3, lgc-39, ipla-7, syx-2, cest-26, nhr-3, ptb-1, nep-26, unc-103,
sma-10, sbp-1, pef-1, bar-1, hif-1, kcc-2, unc-80, npr-28, hda-4, unc-1, frm-3, egl-15, feh-1, F21D12.3, gem-1, unk-1, tax-6, T01E8.1, toe-4, C07E3.3, ncr-1, F49E2.5, inx-1, catp-1, nhr-27,
dmd-6, K05F1.6, egl-10, C14A4.12, rege-1, ceh-18, tmem-184, rpy-1, soc-2, klp-4, DH11.5, unc-43, tpa-1, kin-29, T23F2.2, ras-1, ptl-1, hlh-11, nhr-14, unc-51, brp-1, fkh-9, F41C3.8, clip-1, kin-2,
yap-1, rgs-6, mbl-1, mlk-1, tag-343, lec-3, F22E12.1, kola-1, cebp-1, ckr-2, bam-2, T19D12.6, saeg-1, mca-2, nhr-88, C34F6.10, nrx-1, hlh-30, ZK470.2, pkc-1, crh-1, W05F2.4, egl-44, lin-14, Y43E12A.2

Set: macroautophagy (GO:0016236)
